Organism: Bos taurus
Source: Gene Ontology annotations
Aspect: biological process
Evidence codes: IEA electronic annotation; ISS sequence or structural similarity

Genes annotated directly (3):
- ADCY1 (adenylate cyclase 1): involved in, ISS; IEA
- NR3C1 (nuclear receptor subfamily 3 group C member 1): involved in, IEA
- VPS54 (VPS54 subunit of GARP complex): involved in, IEA

Further genes annotated to more specific terms (9):
S100B TYROBP CNTF JAK2 TNFRSF1A CX3CR1 GRN IFNG AGER

GO term: neuroinflammatory response
The immediate defensive reaction by neural vertebrate tissue to infection or injury caused by chemical or physical agents.
Identifier: GO:0150076
Synonyms: nerve tissue inflammatory response; nervous tissue inflammatory response; neural tissue inflammatory response
Parent terms: is a inflammatory response
Child terms with annotated genes: glial cell activation (9)
